Organism: Homo sapiens
Source: miEAA, NPInter mature

microRNAs (7):
- hsa-miR-218-1-3p
- hsa-miR-212-5p
- hsa-miR-106a-3p
- hsa-miR-96-5p
- hsa-miR-520d-5p
- hsa-miR-1271-3p
- hsa-miR-182-3p

microRNA set: GHRLOS
